AURKA
Homo sapiens, Enrichr library KEA 2015

Set type: substrates of a kinase
Resource: http://amp.pharm.mssm.edu/Enrichr

Genes (36):
MYBBP1A, FADD, DCTN1, AURKA, GMNN, H3C14, PLK1, CRMP1, CDC25B, MAPRE3, PHLDA1, TP53, TACC3, ESR1, H3C1, CETN2, NDEL1, H3C12, ADRB2, GSK3B, DLGAP5, CPEB1, RASSF1, PARD3, PIN1,
MCM2, RALA, BRCA1, WWC1, FAF1, ARPC1B, MBD3, AR, LATS2, CENPA, MAP9
